microRNA set: GUGACAU
Species: Sus scrofa
Database: miEAA, miRBase Seed family mature

microRNAs (1):
ssc-miR-489
